microRNA set: Cdc14b
Species: Mus musculus
Database: miEAA, miRTarBase mature

microRNAs (13):
mmu-miR-669n, mmu-miR-9-5p, mmu-miR-5114, mmu-miR-145a-5p, mmu-miR-3089-5p, mmu-miR-1906, mmu-miR-124-3p, mmu-miR-129-5p, mmu-miR-5127, mmu-miR-150-5p, mmu-miR-466l-3p, mmu-miR-340-5p, mmu-miR-1195
